# P2RX3

Organism: Homo sapiens
Source: miEAA, miRTarBase mature

microRNAs (14):
- hsa-miR-6735-3p
- hsa-miR-4794
- hsa-miR-1298-3p
- hsa-miR-3176
- hsa-miR-3922-3p
- hsa-miR-6852-5p
- hsa-miR-3126-3p
- hsa-miR-664a-5p
- hsa-miR-4793-5p
- hsa-miR-8073
- hsa-miR-661
- hsa-miR-342-3p
- hsa-miR-221-5p
- hsa-miR-3190-5p
